Cell type: Splat_395, allen brain
Species: Homo sapiens
Database: Human Reference Atlas ASCT+B tables
Located in: midbrain (mesencephalon)
Organ: allen brain
References: Siletti, Kimberly et al. 2022. "Transcriptomic diversity of cell types across the adult human brain." bioRxiv. https://doi.org/10.1101/2022.10.12.511898; https://doi.org/10.1101/2022.10.12.511898

Gene markers (1):
SLC6A3
